PAX4 (paired box 4)
Homo sapiens, ChEA3, ARCHS4 co-expression library

Content: the 300 genes whose expression follows the factor's most closely across public RNA-seq samples

Co-expressed genes (300):
SIGLEC30P, ZDHHC20P2, FTH1P26, MTATP6P11, TTC39DP, RPL17P35, BCL9P1, PPBPP1, FAM187B2P, OR7E13P, MTCO3P11, LDHAL6EP, FRG2IP, CHORDC2P, HMGB1P47, FABP12, OR51N1P, LDHBP2, HIRAP1, UGT2B24P, BFSP2, CYCSP39, HSPE1P23, FNDC7, GCSHP2,
SPANXN1, IZUMO3, SALL4P2, CDA, TCP11X3P, CYCTP, KRT19P2, FOSL1P1, PNPT1P2, GGTLC1, RPL13AP17, TBC1D29P, HSPD1P8, C4BPB, MAGEB1, NDUFB10P1, FAM25BP, GGT3P, PRSS38, LRRC37A7P, NPM1P51, SRSF10P1, LAYN, CES5A, KCNA7,
CNN3, YIPF7, BDNF, CSPG4P12, OR7E37P, CNKSR1, DPPA5P1, MTATP6P20, CNN2P4, SLC16A12, OR52W1, CLLU1-AS1, BRS3, LHFPL5, FTLP17, HMGN1P36, FAM182B, ICA1L, EDIL3, ENPP7P1, GRAMD4P4, FBXW12, SH2D3A, ABCC6, GPR35,
CRYGB, CFAP100, POTEC, SSX7, ZNF546, NACAP5, ADRB3, MTCO3P20, ANKLE1, HPS5, SLC37A3, GALNT17, PSMA6P4, KIAA2012, TTLL10, FAM228B, VN1R91P, TCF23, LRRC74B, EFCAB3, SPATA2P1, KIR3DX1, CYP27C1, KRT8P30, NIFKP4,
OFD1P1Y, IGLV3-15, CD300LD, FAM184B, CGB2, ZNF675, TAC4, FBXO24, NR1H5P, ST3GAL2, NPFFR1, TUBGCP4, CAND2, TFAP4, FER1L5, KCNJ5, OLA1P3, ARHGEF15, KCTD19, POM121L13P, SLC25A18P1, FOXL2NB, ZNF713, SPATA6L, RHBG,
IZUMO2, HMCN2, EFCAB6, SULT1C4, STRC, NPAP1, SLC14A2, NXNL2, THAP12P9, ZNF774, PDE4C, CLLU1, GYG2P1, AP4S1, ZNF471, HCAR1, LCTL, CNN2P3, CA5B, OR2T6, GRAMD4P2, EEF1DP4, GTF2IP7, PKD1L2, ZNF385C,
CFAP92, HTN1, CCDC122, MEIOSIN, PCDHA9, MPP4, MRLN, OTUD6A, GVQW1, HSPA8P18, SCLY, ZBTB8B, MIA2, MAP3K15, CFAP69, RAB33B, STMND1, LCLAT1, TMEM105, OR7D2, FAM186A, GALR1, SLC35E3, TRAJ60, CFAP221,
AOX2P, CYP4F8, PPP5D1P, RDH16, KCTD9P5, BCAS4, CUBNP2, ATP1A4, MOGAT3, RBM28, ZNF486, CCDC30, INSL6, ZNF793, MAPK1IP1L, SLC26A8, FRK, CATSPERG, HDGF, RSPH10B2, ZNF426, NUGGC, PATE4, CA5A, LRRD1,
TLL2, UPF1, PCDHGA8, TMEM78, ZNF716, PAAF1, GNB1, PCDHB1, TMC2, OR2H1, PANO1, EPPIN, EFCAB8, ZNF383, TMEM68, FGF13, IZUMO1, HTR3B, SLC52A1, HELB, CATIP, NR1I3, ZNF880, SENP8, DCDC1,
MAS1, ZNF320, PPP1R1C, ZNF674, POLN, HYKK, LDHAP4, SLC13A5, INO80C, U2AF2, RPS4XP19, RSPH10B, UQCRHL, SHISAL2A, TPH2, PRPF19, RAB35, BMS1P17, SZRD1, SMIM31, NOS1, DISP2, KRTAP19-10P, TNFRSF13C, ZNF99,
TRIM73, SLC25A45, ADGRD2, H3-3B, CCDC158, POGLUT1, APH1A, KLC3, AKR1B15, ABCA9, KCNJ14, ZNF568, DEUP1, MEIOC, FAM180B, LRRC59, CEACAM19, CHRM5, ACOXL, SPATA7, EPS15P1, WTIP, TRPV3, SWSAP1, CCDC38,
OPRM1, HINFP, ARSD, TAF1L, ZNF969P, F2RL3, SSX5, FBXO48, MTCO2P20, FAM168B, WFDC1, NELFB, DYNAP, FAM153CP, PTGES3L, KPNB1, GANAB, NFE2L1, TMEM191C, R3HDM2P2, SLC5A8, ZNF665, CASP16P, IFT38, BNIP3P28
